Structure: lateral posterior thalamic nucleus
Species: Mus musculus
Database: Alliance of Genome Resources curated wild-type expression
Identifier: EMAPA:38076
Parent terms: is a thalamic nucleus
Aspect: anatomical structure

Genes expressed here (25):
- Alcam (activated leukocyte cell adhesion molecule): (TS26, RNA in situ) PMID:39348458
- Asic2 (acid-sensing ion channel 2): (TS26, RNA in situ) PMID:39348458
- Camk1 (calcium/calmodulin-dependent protein kinase I): (TS28, RNA in situ) PMID:17056143
- Cntn5 (contactin 5): (TS28, RNA in situ) PMID:28346043; (TS28, immunohistochemistry) PMID:28346043
- Elmo1 (engulfment and cell motility 1): (TS28, RNA in situ) PMID:31521773
- Elmo2 (engulfment and cell motility 2): (TS28, RNA in situ) PMID:31521773
- Epha7 (Eph receptor A7): (TS27, immunohistochemistry) PMID:10640695
- Fam3c (FAM3 metabolism regulating signaling molecule C): (TS28, immunohistochemistry) PMID:27256505
- Foxp1 (forkhead box P1): (TS26, RNA in situ) PMID:39348458
- Gbx2 (gastrulation brain homeobox 2): (TS27, RNA in situ) PMID:11306624; (TS22, RNA in situ) PMID:11306624; 1 more
- Grik1 (glutamate receptor, ionotropic, kainate 1): (TS26, RNA in situ) PMID:39348458
- Grik2 (glutamate receptor, ionotropic, kainate 2 (beta 2)): (TS26, RNA in situ) PMID:39348458
- Kirrel3 (kirre like nephrin family adhesion molecule 3): (TS25, RNA in situ) PMID:15908127; (TS28, RNA in situ) PMID:15908127
- Lhx2 (LIM homeobox protein 2): (TS22, RNA in situ) PMID:11306624; (TS24, RNA in situ) PMID:11306624
- Lhx9 (LIM homeobox protein 9): (TS22, RNA in situ) PMID:11306624; (TS24, RNA in situ) PMID:11306624
- Lsamp (limbic system-associated membrane protein): (TS28, RNA in situ) PMID:34599206; (TS28, knock-in reporter) PMID:24633737
- Negr1 (neuronal growth regulator 1): (TS28, RNA in situ) PMID:34599206
- Neurog2 (neurogenin 2): (TS24, RNA in situ) PMID:11306624; (TS22, RNA in situ) PMID:11306624
- Ntm (neurotrimin): (TS28, RNA in situ) PMID:34599206
- Pcdh11x (protocadherin 11 X-linked): (TS26, RNA in situ) PMID:39348458
- Rora (RAR-related orphan receptor alpha): (TS28, immunohistochemistry) PMID:14966198
- Stxbp6 (syntaxin binding protein 6 (amisyn)): (TS26, RNA in situ) PMID:39348458
- Tenm2 (teneurin transmembrane protein 2): (TS27, RNA in situ) PMID:16919471
- Tenm3 (teneurin transmembrane protein 3): (TS27, RNA in situ) PMID:16919471
- Tenm4 (teneurin transmembrane protein 4): (TS27, RNA in situ) PMID:16919471
